Organism: Xenopus tropicalis
Source: Gene Ontology annotations
Aspect: molecular function
Evidence codes: IEA electronic annotation

Genes annotated directly (1):
- pemt: enables, IEA

GO term: phosphatidyl-N-methylethanolamine N-methyltransferase activity
Catalysis of the reaction: S-adenosyl-L-methionine + phosphatidyl-N-methylethanolamine = S-adenosyl-L-homocysteine + phosphatidyl-N-dimethylethanolamine. Also catalyzes the transfer of a further methylgroup, producing phosphatidylcholine.
Identifier: GO:0000773
Synonyms: PLMT
Parent terms: is a N-methyltransferase activity; is a S-adenosylmethionine-dependent methyltransferase activity
